Organism: Mus musculus
Source: MSigDB 2026.2.Mm, Mammalian Phenotype Ontology

Members (17):
- Cd40 (CD40 antigen)
- Cd40lg (CD40 ligand)
- Clstn3 (calsyntenin 3)
- Gab2 (growth factor receptor bound protein 2-associated protein 2)
- Gja1 (gap junction protein, alpha 1)
- Gsk3b (glycogen synthase kinase 3 beta)
- Il10 (interleukin 10)
- Lrp5 (low density lipoprotein receptor-related protein 5)
- Mchr1 (melanin-concentrating hormone receptor 1)
- Mgp (matrix Gla protein)
- Nfe2 (nuclear factor, erythroid derived 2)
- Nos2 (nitric oxide synthase 2, inducible)
- Pkd1 (polycystin 1, transient receptor potential channel interacting)
- Sfrp4 (secreted frizzled-related protein 4)
- Sost (sclerostin)
- Wdr4 (WD repeat domain 4)
- Zfp467 (zinc finger protein 467)

Gene list: MP_ABNORMAL_COMPACT_BONE_MASS
anomaly in the total amount of compact bone tissue contained in the skeleton
Exact source: MP:0010960
